Organism: Macaca mulatta
Source: Gene Ontology annotations
Aspect: biological process
Evidence codes: IEA electronic annotation

Genes annotated directly (1):
- CDH2 (cadherin 2): involved in, IEA

GO term: neuroligin clustering involved in postsynaptic membrane assembly
The receptor clustering process involved in assembly of the postsynaptic membrane in which neuroligins are localized to distinct domains in the cell membrane. Neuroligins are neuronal cell surface proteins on the postsynaptic membrane that mediate synapse formation between neurons.
Identifier: GO:0097118
Synonyms: postsynaptic neuroligin clustering
Parent terms: is a receptor clustering; part of postsynaptic membrane assembly
